# thioredoxin peroxidase activity

Organism: Homo sapiens
Source: miEAA, miRPathDB GO Molecular function mature

microRNAs (1):
- hsa-miR-205-5p
